Glutamate receptor ionotropic NMDA 2B (NMDAR2B)
Therapeutic Target Database, successful target

Gene: GRIN2B
Synonyms: NR3; NR2B; NMDA receptor subunit 2B; NMDA receptor NR2B; NMDA NR2B receptor; N-methylD-aspartate receptor subtype 2B; N-methyl-D-aspartate receptor subunit 3; N-methyl D-aspartate receptor subtype 2B; HNR3; Glutamate receptor ionotropic, NMDA 2B; Glutamate receptor NR2B subunit; Glutamate [NMDA] receptor subunit epsilon-2; GluN2B
Class: Glutamate-gated ion channel
Function: Channel activation requires binding of the neurotransmitter glutamate to the epsilon subunit, glycine binding to the zeta subunit, plus membrane depolarization to eliminate channel inhibition by Mg(2+). Sensitivity to glutamate and channel kinetics depend on the subunit composition. In concert with DAPK1 at extrasynaptic sites, acts as a central mediator for stroke damage. Its phosphorylation at Ser-1303 by DAPK1 enhances synaptic NMDA receptor channel activity inducing injurious Ca2+ influx through them, resulting in an irreversible neuronal death. Contributes to neural pattern formation in the developing brain. Plays a role in long-term depression (LTD) of hippocampus membrane currents and in synaptic plasticity. Component of NMDA receptor complexes that function as heterotetrameric, ligand-gated ion channels with high calcium permeability and voltage-dependent sensitivity to magnesium.

Drugs by highest clinical status
Approved: Alpha 1-PI (antagonist)
Phase 2: CP-101,606 (antagonist); CERC-301 (antagonist); RGH-896 (antagonist); MIJ821; ELIPRODIL (inhibitor)
Phase 1: Neu-2000 (antagonist); EVT100 (antagonist); NBQX (inhibitor)
Discontinued in Phase 2: EVT-101 (antagonist); YM-90K (inhibitor)
Discontinued in Phase 1: Besonprodil (antagonist); EVT-103 (antagonist)
Terminated: RO-25-6981 (antagonist); RPR-104632 (inhibitor); L-698532 (inhibitor); L-695902 (inhibitor); L-701324 (inhibitor); L-687414 (inhibitor); MDL-105519 (inhibitor); DIZOCILPINE (inhibitor); L-698544 (inhibitor); L-689560 (antagonist)
Investigative: Conantokins G (antagonist); 2-(4-benzyl-piperidin-1-ylmethyl)-1H-indol-6-ol (inhibitor); NP93-31 (antagonist); N-(3-phenethoxybenzyl)-4-hydroxybenzamide (inhibitor); Ro 63-1908 (antagonist); Conantokin-G (inhibitor); CN-2097 (modulator); Conantokins T (antagonist); 6-Methoxy-2-(4-phenoxy-benzyl)-1H-benzoimidazole (inhibitor); Tenocyclidine (antagonist); 2-(4-Phenoxy-benzyl)-3H-benzoimidazol-5-ylamine (inhibitor); 2-(4-Phenoxy-benzyl)-1H-benzoimidazole (inhibitor); 2-(4-Phenoxy-benzyl)-3H-benzoimidazol-5-ol (inhibitor); 4-[2-(4-Phenyl-butoxy)-ethyl]-phenol (inhibitor); 4-[2-(3-Phenyl-propylamino)-ethyl]-phenol (inhibitor); N-(4-(benzyloxy)phenethyl)pyridin-4-amine (inhibitor); NVP-AAM077 (antagonist); 4-[2-(4-Benzyl-piperidin-1-yl)-ethoxy]-phenol (inhibitor); Phenethyl-(4-phenyl-butyl)-amine (inhibitor); 4-Benzyl-1-(2-phenoxy-ethyl)-piperidine (inhibitor); 6-Nitro-2-(4-phenoxy-benzyl)-1H-benzoimidazole (inhibitor); 4-[2-(4-Phenyl-piperidin-1-yl)-ethoxy]-phenol (inhibitor); 4-Benzyl-1-phenethyl-piperidine hydrochloride (inhibitor); 2-(4-Phenoxy-benzyl)-3H-benzoimidazol-4-ol (inhibitor); Phenethyl-(3-phenyl-propyl)-amine (inhibitor); 4-{2-[Ethyl-(4-phenyl-butyl)-amino]-ethyl}-phenol (inhibitor); Conantokin-R (inhibitor); 4-Bromo-3-hydroxy-1H-quinolin-2-one (inhibitor); H-Gly-dmP-Glu-OH (inhibitor); (R)-2-Amino-7-phosphono-heptanoic acid (inhibitor); 3-Hydroxy-7-nitro-1H-benzo[b]azepine-2,5-dione (inhibitor); TRANSTORINE (inhibitor); 3-Hydroxy-8-methyl-1H-benzo[b]azepine-2,5-dione (inhibitor); 4-[2-(5-Phenyl-pentylamino)-ethyl]-phenol (inhibitor); Nle-Pro-Glu (inhibitor); Ala-Pro-Glu (inhibitor); N,N'-Bis-(4-ethyl-phenyl)-guanidine (inhibitor); 8-Bromo-3-hydroxy-1H-benzo[b]azepine-2,5-dione (inhibitor); Phe-Pro-Glu (inhibitor); 4-[3-(4-Phenyl-butylamino)-propyl]-phenol (inhibitor); 4-[2-(6-Phenyl-hexylamino)-ethyl]-phenol (inhibitor); N,N'-Bis-(4-isopropyl-phenyl)-guanidine (inhibitor); 6,7-Dichloro-3-hydroxy-1H-quinazoline-2,4-dione (inhibitor); H-Gly-D-dmP-Glu-OH (inhibitor); 6-Chloro-1,4-dihydro-quinoxaline-2,3-dione (inhibitor); 8-Ethyl-3-hydroxy-1H-benzo[b]azepine-2,5-dione (inhibitor); (+)-HA966 (agonist); (R)-2-Amino-5-phosphono-pentanoic acid (inhibitor); 4-[3-(5-Phenyl-pentylamino)-propyl]-phenol (inhibitor); Gly-Pip-Glu (inhibitor); 4-Bromo-5,7-dichloro-3-hydroxy-1H-quinolin-2-one (inhibitor); N,N'-Bis-(4-butoxy-phenyl)-guanidine (inhibitor); 5,7-Dichloro-3-hydroxy-1H-quinazoline-2,4-dione (inhibitor); 4-Chloro-3-hydroxy-1H-quinolin-2-one (inhibitor); 4,5,7-Trichloro-3-hydroxy-1H-quinolin-2-one (inhibitor); DQP-1105 (modulator (allosteric modulator)); 6-Nitro-1,4-dihydro-quinoxaline-2,3-dione (inhibitor); N-(2-methoxybenzyl)cinnamamidine (inhibitor); 3-Hydroxy-6-methyl-1H-benzo[b]azepine-2,5-dione (inhibitor); 5,7-Dichloro-4-hydroxy-3-phenyl-1H-quinolin-2-one (inhibitor)
Investigative: 8-Fluoro-3-hydroxy-1H-benzo[b]azepine-2,5-dione (inhibitor); AP-7 (inhibitor); Gly-Hyp-Glu (inhibitor); 5,7-Dinitro-1,4-dihydro-quinoxaline-2,3-dione (inhibitor); PHENCYCLIDINE (inhibitor); 3-Benzoyl-7-chloro-4-hydroxy-1H-quinolin-2-one (inhibitor); 4-hydroxy-5-phenylthieno[2,3-b]pyridin-6(7H)-one (inhibitor); N,N'-Bis-(4-butyl-phenyl)-guanidine (inhibitor); (D)-Ala-Pro-Glu (inhibitor); 3-Hydroxy-1H-benzo[b]azepine-2,5-dione (inhibitor); Gly-Amp-Glu (inhibitor); N,N'-Bis-(4-sec-butyl-phenyl)-guanidine (inhibitor); Benzyl 4-aminobutyl(3-aminopropyl)carbamate (inhibitor); 8-Chloro-3-hydroxy-1H-benzo[b]azepine-2,5-dione (inhibitor); 4-[2-(4-Phenyl-butylamino)-ethyl]-phenol (inhibitor); 3-phenyl-4-hydroxyquinolin-2(1H)-one (inhibitor); N,N'-Bis-(4-hexyl-phenyl)-guanidine (inhibitor); Gly-b7Pro-Glu (inhibitor); N1-dansyl-spermine (blocker (channel blocker)); 4,6-Dichloro-1H-indole-2-carboxylic acid (inhibitor); d-CCPene (antagonist); UBP141 (antagonist); LY233053 (antagonist); d-AP5 (antagonist); [3H]CPP (antagonist); 1,3-ditolylguanidine (inhibitor); RPR-118723 (inhibitor); 7-chloro-3-hydroxyquinazoline-2,4-dione (inhibitor); 2-Methylamino-succinic acid(NMDA) (inhibitor); [3H]MDL105519 (antagonist); [3H]CGP39653 (antagonist); 2-Pyridin-4-yl-1,2,3,4-tetrahydro-isoquinoline (inhibitor); homoquinolinic acid (agonist); [3H]dizocilpine (blocker (channel blocker)); CGP61594 (antagonist); (RS)-(tetrazol-5-yl)glycine (agonist); 4-(3,4-Dihydro-1H-isoquinolin-2-yl)-quinoline (inhibitor); [3H]CGS19755 (antagonist); L-aspartic acid (agonist); DNQX (inhibitor); D-aspartic acid (agonist)
